Organism: Homo sapiens
Source: Harmonizome dataset DisGeNET Gene-Disease Associations
Set type: disease
Association: gene-disease associations curated from genetic association studies
Measurement: genetic association by data aggregation from genome-wide association and other genetic association studies

Genes (32):
RGS4 PENK FOSB ABAT COMT CCK DBN1 DRD1 GRK6 GCH1 DDC HTR1A GDNF MTOR DRD2 MAPT GAD1 RGS9 PDYN RELA PINK1 GSK3B GLUL RASGRF1 EGR1
HTR2C TH DRD3 PPP1R1B CACNA1D CAT HOMER1

Gene list: Dyskinesia, Drug-Induced
Link: https://www.disgenet.org/browser/0/1/0/C0013386
